ZFHX3 (zinc finger homeobox 3)
Homo sapiens, ChEA3 tissue library, hematopoietic

Content: genes co-expressed with the factor in samples of this tissue

Co-expressed genes (300):
ANKRD30BL, TSPAN7, PLCG2, SP8, CDHR5, STUM, H1-4, PPEF2, H2AC21, ARF1P2, NRSN1, ZNF354B, AP000769.1, MARCKSL1P1, H2AC20, RXFP4, RIMBP3C, H2AC13, RP11-629O1.3, RP11-325O24.5, FGF23, TNRC18, H2BC4, FNDC3B, H2AC7,
GMFB, RP11-466H18.1, RP3-522J7.5, RP11-666F17.2, H2AC18, H2BC17, H2BC18, KRT8P46, PCNX1, VPS13C, H4C11, UBE2V2P4, RP11-17E4.1, MACF1, SKOR2, RP11-239C9.1, FEZF2, H3C7, RP11-123C21.3, H3C11, H1-5, ATP8B4, RP11-958N24.1, DNM1P47, UBR4,
GJA6P, H2BC5, CTD-3222D19.2, H3C15, H3C14, AC124914.3, RTEL1P1, RP11-767L7.2, JUND, H1-2, H2AC15, DYRK1A, FLNA, LINGO3, STAG2, DYNC1H1, MTCO3P19, PKD1P1, HOXC12, FIGNL2, H1-3, RIMBP3, SMG1, EIF1AXP2, H2BC12L,
SMG1P1, DOCK2, NKX2-3, RP5-879K22.1, H2BC21, RREB1, PCDH9, PHRF1, H3C2, H2AC4, KMT2D, RP1-34B20.21, KLC1, TAS2R41, PFN3, H2BC13, WDR74, RP11-451F14.1, RBM17P1, TRIO, AIG1P1, NUMA1, GRIFIN, PRB4, RNF213,
RP11-397P13.6, H1-10, ZNF460, H2AC8, AFF2, H3C1, ARHGEF2, AC010970.2, RP11-1212A22.1, H2BC11, H2AC6, CFD, AHNAK, H3C12, MMP3, H2BC15, NUTM2B, CT45A3, RP11-259G18.2, CDK6, RTEL1-TNFRSF6B, ZEB2, AC005559.3, RP11-392E22.9, TMEM14EP,
RP11-274B21.1, ANKRD13D, RND3, EIF4B, FABP7P1, ABHD2, PREX1, MSI2, SMCHD1, DMXL2, NDUFB4P6, AL513122.1, SMG1P3, CDCA4P4, H2AC14, ESYT2, H3C8, H4C4, UTRN, PVRIG2P, HIPK1, OGFR, MED13L, LRRC37A15P, MBNL1,
NUFIP2, H2AC17, PNRC1, RP11-506H20.2, PTAR1, NSD1, GPSM1, CT45A5, RP11-691F15.1, MEGF6, TRA2B, MYO15B, FREY1, DDI1, CHMP4BP1, NOTCH1, PSG2, SLIT2, ZBTB12BP, IRF1, RPL26, DENND3, PLLP, LEMD2, H2BC10,
CDK12, TSNAX-DISC1, BAHCC1, UBR5, HTT, H3C3, HECTD4, ANKRD18A, MYO18A, RP11-235P11.1, KCNG2, AC121251.1, CHST11, SAMD11P1, CDC42EP3P1, MACROH2A1, WASH5P, CICP14, MAN1A1, H2AC16, MAMDC4, H3C13, RPL35, FCGR2A, HCFC1,
CH17-296N19.1, SBF1, KDM5C, PIK3CG, GTF2I, HUWE1, PKD1, AL136097.1, ATP11B, CAPN15, TXNIP, AHR, RP11-1023L17.2, C20orf204, MAPK9, H2AC11, EEF2, PIEZO1, RBM14, RPEP1, HELZ2, PWWP2B, TFPI2, SRGN, GLRX5,
ITPR2, RRBP1, SPTBN1, SLFNL1, TWIST2, HERC1, DENND5A, TRBV6-8, RP11-93H12.3, BRD1, PRR7, ALMS1, GTF3C1, PRRC2B, ZNF646, CERS6, CSF3, RGMB, IL6, H2BC12, CSPG4P11, OR4M2, HMGB3P21, IMMP1LP1, ARFGEF2,
RP11-345I18.1, KCNMA1, DDX6, TLN1, NFAT5, CPD, PICALM, RP11-124L9.2, RP11-270F18.2, INSYN2B, ZZEF1, MTMR10, SP1, KRT8P19, CHPF2, TYRO3P, ELOA3P, BIVM-ERCC5, ZNF219, LRRC37A4P, SYNE3, ZNRF2, BLTP1, FRYL, RP11-1H8.1,
GTPBP1, RP11-568G11.5, CFLAR, ZNF746, H2AC12, SON, LIG3, ARHGAP4, H4C14, MBNL3, DDX17, MMP1, H2BC7, RAI1, OR11M1P, STC1, IRF7, H2BC6, PRKDC, MEIS2, CYBA, DIDO1, C1QTNF4, SLC22A15, RPS17
